# GO0072583 clathrin mediated endocytosis

Organism: Homo sapiens
Source: miEAA, miRWalk GO mature

microRNAs (19):
hsa-miR-101-3p, hsa-miR-124-3p, hsa-miR-17-5p, hsa-miR-181d-5p, hsa-miR-185-5p, hsa-miR-18a-5p, hsa-miR-193b-3p, hsa-miR-196a-5p, hsa-miR-222-3p, hsa-miR-26b-5p, hsa-miR-30e-5p, hsa-miR-32-5p, hsa-miR-320a-3p, hsa-miR-342-3p, hsa-miR-505-3p, hsa-miR-615-3p, hsa-miR-877-3p, hsa-miR-93-5p, hsa-miR-935
